clathrin binding (GO:0030276)
Mus musculus, miEAA, GO Annotations indirect mature

microRNAs (84):
- mmu-let-7b-5p
- mmu-miR-105
- mmu-miR-10a-5p
- mmu-miR-10b-5p
- mmu-miR-1192
- mmu-miR-1195
- mmu-miR-1199-5p
- mmu-miR-124-3p
- mmu-miR-129-5p
- mmu-miR-136-5p
- mmu-miR-149-5p
- mmu-miR-150-5p
- mmu-miR-15a-5p
- mmu-miR-17-5p
- mmu-miR-181a-5p
- mmu-miR-1896
- mmu-miR-1933-3p
- mmu-miR-1946a
- mmu-miR-1971
- mmu-miR-1981-5p
- mmu-miR-19b-3p
- mmu-miR-205-5p
- mmu-miR-212-5p
- mmu-miR-223-3p
- mmu-miR-24-3p
- mmu-miR-26a-5p
- mmu-miR-290a-3p
- mmu-miR-290a-5p
- mmu-miR-292a-3p
- mmu-miR-292a-5p
- mmu-miR-297a-5p
- mmu-miR-298-5p
- mmu-miR-299a-3p
- mmu-miR-301b-3p
- mmu-miR-302c-3p
- mmu-miR-3074-2-3p
- mmu-miR-3082-5p
- mmu-miR-3087-3p
- mmu-miR-3089-5p
- mmu-miR-3092-3p
- mmu-miR-3097-5p
- mmu-miR-30e-5p
- mmu-miR-3110-5p
- mmu-miR-323-5p
- mmu-miR-324-3p
- mmu-miR-329-3p
- mmu-miR-338-3p
- mmu-miR-339-5p
- mmu-miR-340-5p
- mmu-miR-3470b
- mmu-miR-34a-5p
- mmu-miR-34b-5p
- mmu-miR-362-3p
- mmu-miR-362-5p
- mmu-miR-384-3p
- mmu-miR-409-3p
- mmu-miR-411-5p
- mmu-miR-425-5p
- mmu-miR-466d-5p
- mmu-miR-466f-3p
- mmu-miR-466h-3p
- mmu-miR-466i-3p
- mmu-miR-466i-5p
- mmu-miR-466k
- mmu-miR-466l-5p
- mmu-miR-466m-3p
- mmu-miR-466o-3p
- mmu-miR-466q
- mmu-miR-467a-5p
- mmu-miR-467f
- mmu-miR-495-3p
- mmu-miR-5125
- mmu-miR-5127
- mmu-miR-5135
- mmu-miR-541-5p
- mmu-miR-669c-3p
- mmu-miR-696
- mmu-miR-706
- mmu-miR-709
- mmu-miR-758-3p
- mmu-miR-770-3p
- mmu-miR-7b-5p
- mmu-miR-804
- mmu-miR-9-5p
